Ectromelia virus ERPV virokine/NFKb inhibitor
Homo sapiens, Enrichr library Virus-Host PPI P-HIPSTer 2020

Set type: human proteins that interact, or are predicted to interact, with a virus or viral protein
Resource: http://phipster.org/

Genes (20):
- APP (amyloid beta precursor protein)
- ESR1 (estrogen receptor 1)
- GTF3C1 (general transcription factor IIIC subunit 1)
- TOP2A (DNA topoisomerase II alpha)
- FN1 (fibronectin 1)
- STAT1 (signal transducer and activator of transcription 1)
- BRCA1 (BRCA1 DNA repair associated)
- SRC (SRC proto-oncogene, non-receptor tyrosine kinase)
- TARS1 (threonyl-tRNA synthetase 1)
- CUL3 (cullin 3)
- BAK1 (BCL2 antagonist/killer 1)
- ARHGAP17 (Rho GTPase activating protein 17)
- HSPA8 (heat shock protein family A (Hsp70) member 8)
- STAT3 (signal transducer and activator of transcription 3)
- UBC (ubiquitin C)
- BBC3 (BCL2 binding component 3)
- EZR (ezrin)
- GRB2 (growth factor receptor bound protein 2)
- EP300 (EP300 lysine acetyltransferase)
- BAG3 (BAG cochaperone 3)
